Organism: Homo sapiens
Source: Gene Ontology annotations
Aspect: molecular function
Evidence codes: IBA biological aspect of ancestor; IDA direct assay; IEA electronic annotation; TAS traceable author statement

Genes annotated directly (1):
- RTCA (RNA 3'-terminal phosphate cyclase): enables, IDA PMID:9184239; TAS PMID:9184239; IEA; IBA

GO term: RNA-3'-phosphate cyclase activity
Catalysis of the reaction: ATP + RNA 3'-terminal-phosphate = AMP + diphosphate + RNA terminal-2',3'-cyclic-phosphate.
Identifier: GO:0003963
Parent terms: is a cyclase activity; is a ligase activity, forming phosphoric ester bonds; is a catalytic activity, acting on RNA
